methionyl-initiator methionine tRNA binding
Homo sapiens, Gene Ontology annotations

Binding to methionine-initiator methionine tRNA.

Identifier: GO:1990856
Parent terms: is a tRNA binding
Aspect: molecular function
Evidence codes: ISS sequence or structural similarity

Genes annotated directly (1):
- EIF2S3 (eukaryotic translation initiation factor 2 subunit gamma): enables, ISS
